frontal bone
Danio rerio, Alliance of Genome Resources curated wild-type expression

Large elongated paired dermal bones that roof the cranium and bear part of the supraorbital canal. The frontal bones cover the upper edge of the lateral ethmoid, orbitosphenoid and pterosphenoids and overlaps the parietal bone posteriorly.

Identifier: ZFA:0000514
Parent terms: is a dermal bone; part of dermatocranium; part of orbital region; part of neurocranium; part of cranial vault
Aspect: zebrafish anatomy

Genes expressed here (8):
- fgf20a (fibroblast growth factor 20a): (Adult, RNA in situ) PMID:24261444
- grem1a (gremlin 1a, DAN family BMP antagonist): (Juvenile:Days 30-44, RNA in situ) PMID:30375332
- spp1 (secreted phosphoprotein 1): (Juvenile:Days 30-44, RNA in situ) PMID:22019272
- prrx1a (paired related homeobox 1a): (Juvenile:Days 30-44, RNA in situ) PMID:30375332
- runx2b (RUNX family transcription factor 2b): (Juvenile:Days 30-44, RNA in situ) PMID:27829009
- gli1 (GLI family zinc finger 1): (Juvenile:Days 30-44, RNA in situ) PMID:30375332
- fgfr3 (fibroblast growth factor receptor 3): (Adult, RNA in situ) PMID:29630949; (Juvenile:Days 30-44, RNA in situ) PMID:27829009
- sp7 (Sp7 transcription factor): (Juvenile:Days 30-44, RNA in situ) PMID:27829009
